Organism: Drosophila melanogaster
Source: Gene Ontology annotations
Aspect: biological process
Evidence codes: IMP mutant phenotype

Genes annotated directly (1):
- LanB1 (LanB1): involved in, IMP PMID:24935095

Further genes annotated to more specific terms (3):
robo1, Mmp1, Mmp2

GO term: embryonic heart tube morphogenesis
The process in which the anatomical structures of the embryonic heart tube are generated and organized. The embryonic heart tube is an epithelial tube that will give rise to the mature heart.
Identifier: GO:0003143
Parent terms: is a embryonic morphogenesis; is a epithelial tube morphogenesis; part of heart morphogenesis; part of embryonic heart tube development; part of embryonic organ morphogenesis
Child terms with annotated genes: embryonic heart tube formation (3)
